# ventral spinal cord development

Organism: Homo sapiens
Source: miEAA, miRPathDB GO Biological process mature

microRNAs (4):
hsa-miR-128-1-5p hsa-miR-4313 hsa-miR-128-2-5p hsa-miR-561-3p
